protein autoprocessing
Xenopus laevis, Gene Ontology annotations

Processing which a protein carries out itself. This involves actions such as the autolytic removal of residues to generate the mature form of the protein.

Identifier: GO:0016540
Parent terms: is a protein processing
Aspect: biological process
Evidence codes: IEA electronic annotation; ISS sequence or structural similarity

Genes annotated directly (3):
- sprtn.S (SprT-like N-terminal domain S homeolog): acts upstream of or within, ISS
- casp1.L (caspase 1 L homeolog): acts upstream of or within, ISS
- casp1.S (caspase 1 S homeolog): acts upstream of or within, ISS

Genes annotated directly: acts upstream of or within, IEA (6):
ihh.L, pisdl.L, pisd.L, pisd.S, shh.S, myrf.L

Genes annotated directly: acts upstream of or within, IEA; ISS (4):
dhh.L, dhh.S, ihh.S, shh.L
